Organism: Drosophila melanogaster
Source: Alliance of Genome Resources curated wild-type expression

Genes expressed here (2):
- ci (cubitus interruptus): (third instar larval stage, immunohistochemistry) PMID:17045257
- Ubx (Ultrabithorax): (third instar larval stage, in situ reporter) PMID:16815386; (third instar larval stage, in situ reporter) PMID:12930782

Structure: haltere disc anterior compartment
The anterior compartment of the haltere disc.
Identifier: FBbt:00008121
Parent terms: is a dorsal thoracic disc anterior compartment; part of haltere disc
